Ovarian dysgenesis
Homo sapiens, Enrichr library DisGeNET

Set type: genes associated with a disease
Resource: https://www.disgenet.org

Genes (10):
ANOS1, BMP15, BRD2, DMC1, FSHR, HARS2, HSD17B4, LHCGR, MND1, RAD51
